microRNA set: CCDC126
Species: Homo sapiens
Database: miEAA, NPInter precursor

microRNAs (3):
hsa-mir-29c, hsa-mir-181d, hsa-mir-194-2
